Organism: Homo sapiens
Source: Enrichr library Orphanet Augmented 2021
Set type: genes associated with a disease
Resource: http://www.orphadata.org/

Genes (101):
- ABCB11 (ATP binding cassette subfamily B member 11)
- ABCG8 (ATP binding cassette subfamily G member 8)
- ACMSD (aminocarboxymuconate semialdehyde decarboxylase)
- ACNATP (acyl-CoA:amino acid N-acyltransferase, pseudogene)
- ACOT12 (acyl-CoA thioesterase 12)
- ACSM5P1 (acyl-CoA synthetase medium chain family member 5 pseudogene 1)
- ADH1A (alcohol dehydrogenase 1A (class I), alpha polypeptide)
- AFM (afamin)
- AGXT2 (alanine--glyoxylate aminotransferase 2)
- AKR1C4 (aldo-keto reductase family 1 member C4)
- AKR1C5P (aldo-keto reductase family 1 member C5, pseudogene)
- AKR1C6P (aldo-keto reductase family 1 member C6, pseudogene)
- AKR1C8 (aldo-keto reductase family 1 member C8)
- ALB (albumin)
- ANGPTL3 (angiopoietin like 3)
- AP000445
- APCS (amyloid P component, serum)
- APOA5 (apolipoprotein A5)
- APOC4 (apolipoprotein C4)
- BAAT (bile acid-CoA:amino acid N-acyltransferase)
- BHMT (betaine--homocysteine S-methyltransferase)
- C3P1 (complement 3 precursor pseudogene)
- C6 (complement C6)
- C8A (complement C8 alpha chain)
- C8B (complement C8 beta chain)
- C9 (complement C9)
- CCND2P1 (cyclin D2 pseudogene 1)
- CFHR1 (complement factor H related 1)
- CFHR2 (complement factor H related 2)
- CFHR4 (complement factor H related 4)
- CFHR5 (complement factor H related 5)
- CPB2 (carboxypeptidase B2)
- CRP (C-reactive protein)
- CYP2A6 (cytochrome P450 family 2 subfamily A member 6)
- CYP2A7 (cytochrome P450 family 2 subfamily A member 7)
- CYP2C19 (cytochrome P450 family 2 subfamily C member 19)
- CYP2C8 (cytochrome P450 family 2 subfamily C member 8)
- CYP2C9 (cytochrome P450 family 2 subfamily C member 9)
- CYP2E1 (cytochrome P450 family 2 subfamily E member 1)
- CYP3A4 (cytochrome P450 family 3 subfamily A member 4)
- CYP3A7 (cytochrome P450 family 3 subfamily A member 7)
- CYP4A11 (cytochrome P450 family 4 subfamily A member 11)
- CYP4A22 (cytochrome P450 family 4 subfamily A member 22)
- CYP7A1 (cytochrome P450 family 7 subfamily A member 1)
- DAO (D-amino acid oxidase)
- DPYS (dihydropyrimidinase)
- F11 (coagulation factor XI)
- F13B (coagulation factor XIII B chain)
- F2 (coagulation factor II, thrombin)
- F9 (coagulation factor IX)
- FCN2 (ficolin 2)
- FETUB (fetuin B)
- FGA (fibrinogen alpha chain)
- FGB (fibrinogen beta chain)
- FYTTD1P1 (forty-two-three domain containing 1 pseudogene 1)
- GBP7 (guanylate binding protein 7)
- GC (GC vitamin D binding protein)
- GDF2 (growth differentiation factor 2)
- GYS2 (glycogen synthase 2)
- HABP2 (hyaluronan binding protein 2)
- HAO1 (hydroxyacid oxidase 1)
- HAO2 (hydroxyacid oxidase 2)
- HJV (hemojuvelin BMP co-receptor)
- HRG (histidine rich glycoprotein)
- ITIH1 (inter-alpha-trypsin inhibitor heavy chain 1)
- ITIH2 (inter-alpha-trypsin inhibitor heavy chain 2)
- KNG1 (kininogen 1)
- LBP (lipopolysaccharide binding protein)
- LPA (lipoprotein(a))
- MBL2 (mannose binding lectin 2)
- MTND4P20 (MT-ND4 pseudogene 20)
- OIT3 (oncoprotein induced transcript 3)
- OR10J6P (olfactory receptor family 10 subfamily J member 6 pseudogene)
- OTC (ornithine transcarbamylase)
- PFKFB1 (6-phosphofructo-2-kinase/fructose-2,6-biphosphatase 1)
- PLG (plasminogen)
- PLGLA (plasminogen like A (pseudogene))
- PON1 (paraoxonase 1)
- PRODH2 (proline dehydrogenase 2)
- RTP3 (receptor transporter protein 3)
- SAA4 (serum amyloid A4, constitutive)
- SERPINA7 (serpin family A member 7)
- SERPINC1 (serpin family C member 1)
- SLC17A1 (solute carrier family 17 member 1)
- SLC17A2 (solute carrier family 17 member 2)
- SLC17A3 (solute carrier family 17 member 3)
- SLC22A10 (solute carrier family 22 member 10 (gene/pseudogene))
- SLC22A7 (solute carrier family 22 member 7)
- SLC25A47 (solute carrier family 25 member 47)
- SLC2A2 (solute carrier family 2 member 2)
- SLCO1B1 (solute carrier organic anion transporter family member 1B1)
- SMUG1P1 (single-strand-selective monofunctional uracil-DNA glycosylase 1 pseudogene 1)
- SRD5A2 (steroid 5 alpha-reductase 2)
- TAT (tyrosine aminotransferase)
- TRMT112P4 (tRNA methyltransferase subunit 11-2 pseudogene 4)
- UGT1A4 (UDP glucuronosyltransferase family 1 member A4)
- UGT1A9 (UDP glucuronosyltransferase family 1 member A9)
- UGT2B10 (UDP glucuronosyltransferase family 2 member B10)
- UGT2B27P (UDP glucuronosyltransferase family 2 member B27, pseudogene)
- UGT2B4 (UDP glucuronosyltransferase family 2 member B4)
- UROC1 (urocanate hydratase 1)

Gene list: Glycogen storage disease due to hepatic glycogen synthase deficiency ORPHA:2089
